Organism: Homo sapiens
Source: TFLink, small-scale evidence

Targets (1):
- MYC (MYC proto-oncogene, bHLH transcription factor): chromatin immunoprecipitation assay, inferred by curator [GTRD, TRRUST]; PMID 24782528, 29087512, 27924024

Transcription factor: WDR5 (WD repeat domain 5)
